# rno-miR-124-3p

Organism: Rattus norvegicus
Source: miRDB v6.0
Method: targets predicted by MirTarget, scored from 50 to 100; a score above 80 is most likely real

Predicted targets, score 80 to 90 (157):
Gria2, Slc9d1, Rab38, Usp24, Vstm4, Osbp, Vhl, Ubxn2a, Cdon, Pgf, Cilp, Rasd2, Chuk, Sh2b3, Slc27a1, Map7, Tln1, Yme1l1, Pttg1ip, Jakmip3, Galnt4, Cyyr1, Gzf1, Btbd10, Rhoq,
Klf6, Ntrk2, Pecr, Adgrg5, Rab10, Serp1, Pnpla2, Ovol2, Nsun2, Slc9a9, Pam, Jade1, Kcnk10, Myo1e, Ice2, Capn1, Rinl, Slc17a5, Cpox, Gria4, Gga1, Alkal2, Ralgds, Sumf1, Kcnk2,
Ddx6, Gng2, Kif26b, Atp1a1, Zfp608, C9h2orf69, Prpf40a, Tgfbr3, Tmem150a, Mapk14, Cdcp1, Gata6, Chst14, Cnksr3, Dusp15, Elapor2, Stk26, Dpy19l3, Cav1, Nat8l, Cyb5a, Pabir2, Ryr2, Casq2, Sigmar1,
Usp14, Cpt1a, Tpst2, Mtr, Gask1b, Aldh1l2, Paqr9, Raver1, Ppfibp2, Hipk2, Osbpl8, Usp32, Ctnnd1, Cmpk1, Rcor1, Hebp2, Tfcp2l1, Nav3, Traf3, Prpf38b, Fstl5, Mitf, Cdh2, Tor1aip2, Hipk1,
Ranbp10, Phka1, Unc119b, Fpgs, Nhlrc2, Art1, Cutc, Spindoc, Flnb, Rpia, Papss2, Steap3, Csgalnact1, Plod3, Hadha, Manbal, Lmbrd1, Foxc1, Niban2, Hivep2, Ncoa4, L2hgdh, Emp2, Pde4b, Rffl,
Cul5, Tfap4, Relch, Cers2, Fhip1a, Smox, Galnt13, Cotl1, Edrf1, Yeats2, Kank1, Dlx5, Slc25a39, Mob1b, Sp1, Emc3, Jag1, Wdfy3, Pard3, Myrf, Rab3d, Rarg, Naa15, Tor3a, Tsc22d4,
Dennd6a, Mapk4, Sgk1, Tfeb, Man2a1, G3bp1, Rreb1

Predicted targets, score 90 to 100 (106):
2510039O18Rikl Abcc4 Ahr Anxa11 Apba3 Arf2 Ascc2 C1h9orf85 Capn2 Cbx2 Cc2d1b Ccdc89 Cd164 Cd276 Chp1 Chsy1 Clic2 Crebrf Ctdsp1 Edem1 Egr2 Evi5 Fa2h Fchsd2 Flot2
Foxq1 Frmd8 Fzd4 Gga2 Gmcl1 Gmfb Gpt2 Gria3 Gsn Hivep1 Itga7 Itgb1 Itpr3 Lamc1 Lca5l Lck Lrrc1 Lrrc57 Marchf8 Myh9 Myzap Nfatc1 Nipa1 Nme4 Oaf
Ogfod3 Parp16 Pdcd6 Pgrmc2 Pik3c2a Pkn2 Plscr3 Plxnb2 Poglut1 Ppp1r3b Ppp1r3d Prkag2 Prtg Ptbp3 Ptpn12 Ptpn9 Ptprj Rab34 Rad17 Rbm24 Rela Rhog Rnpepl1 Rpusd1 Rsu1
Sema6d Serinc2 Shc1 Shroom4 Six4 Slc16a1 Slc31a2 Slc50a1 Slc66a3 Slc9a3 Slitrk4 Slitrk6 Smarcad1 Snx18 Sos2 Stt3a Tacc1 Tjp2 Tmed1 Tmem109 Tmem134 Tnfrsf26 Ttc7a Usp30 Usp45
Vamp3 Vat1 Vim Xkr8 Xpo4 Zbed4

Transcript models since retired from RefSeq, score 80 or more (1):
NM_001105894
